autosomal dominant Emery-Dreifuss muscular dystrophy 2
Rattus norvegicus, Alliance of Genome Resources disease annotations

An Emery-Dreifuss muscular dystrophy that has material basis in an autosomal dominant mutation of the LMNA gene on chromosome 1q22.

Identifier: DOID:0070247
Synonyms: autosomal dominant limb-girdle muscular dystrophy type 1B; EDMD2; EMD2; Emery Dreifuss muscular dystrophy 2; Emery-Dreifuss muscular dystrophy, autosomal dominant; Hauptmann-Thannhauser muscular dystrophy
Parent terms: is a autosomal dominant limb-girdle muscular dystrophy; is a Autosomal Emery-Dreifuss Muscular Dystrophy
Evidence codes: IEA electronic annotation

Associated genes (3):
- Lmna (lamin A/C): implicated via orthology, IEA based on LMNA (Hsa), LamC (Dme)
- Lmnb1 (lamin B1): implicated via orthology, IEA based on LamC (Dme)
- Lmnb2 (lamin B2): implicated via orthology, IEA based on LamC (Dme)
